Split-Hand/Foot Malformation
Homo sapiens, DisGeNET, all sources

UMLS: C2699510
Class: Congenital Abnormality

Score 0.1 to 0.3 (4):
- RPE65 (retinoid isomerohydrolase RPE65)
- UVRAG (UV radiation resistance associated)
- TP63 (tumor protein p63)
- CKAP4 (cytoskeleton associated protein 4)

Score below 0.1, mostly text-mined (46):
WNT10B BHLHA9 EEC1 SEM1 DLX5 SHFM3 DLX6 FGFR1 SHFL1 FGF8 INHBB FBXW4 RUNX2 CDH3 DLX3 FGFR2 GLI2 GRB2 HOXD@ IGF2 JAG2 ANOS1 LRP6 MID1 NOTCH1
PIN1 RAC1 RALB RANGAP1 SHFM2 SHH SUMO2 TP53 UBE2I UGT8 SNX3 USP14 UBA2 SPEN INSIG2 PORCN QTRT1 LINC01101 SHFM5 CISD3 EVX2
